Organism: Homo sapiens
Source: miEAA, miRPathDB GO Biological process mature

microRNAs (10):
hsa-miR-615-3p, hsa-miR-215-5p, hsa-miR-223-3p, hsa-miR-193b-3p, hsa-miR-133a-5p, hsa-miR-192-5p, hsa-miR-708-3p, hsa-miR-221-3p, hsa-miR-34a-5p, hsa-miR-26a-5p

microRNA set: double-strand break repair via homologous recombination
